DNA replication preinitiation complex assembly
Rattus norvegicus, Gene Ontology annotations

The aggregation, arrangement and bonding together of a set of components to form the DNA replication preinitiation complex, a protein-DNA complex that is assembled at DNA replication origins as part of initiation of DNA replication. The complex consists of proteins that initiate the DNA binding, melt the helix and enable helicase activity.

Identifier: GO:0071163
Synonyms: DNA replication preinitiation complex formation; pre-IC complex assembly
Parent terms: is a cell cycle process; is a protein-DNA complex assembly; part of nuclear DNA replication
Child terms with annotated genes: CMG complex assembly (1)
Aspect: biological process
Evidence codes: IEA electronic annotation

Genes annotated directly (1):
- Cdt1 (chromatin licensing and DNA replication factor 1): involved in, IEA

Further genes annotated to more specific terms (1):
Donson
